cellular modified amino acid biosynthetic process (GO:0042398)
Danio rerio, FishEnrichr library GO Biological Process 2018

Set type: genes annotated to a Gene Ontology biological process

Genes (10):
- atp5if1a (ATP synthase inhibitory factor subunit 1a)
- atp5if1b (ATP synthase inhibitory factor subunit 1b)
- gamt (guanidinoacetate N-methyltransferase)
- gatm (glycine amidinotransferase (L-arginine:glycine amidinotransferase))
- gclc (glutamate-cysteine ligase, catalytic subunit)
- gclm (glutamate-cysteine ligase, modifier subunit)
- mthfs (5,10-methenyltetrahydrofolate synthetase (5-formyltetrahydrofolate cyclo-ligase))
- plod1a (procollagen-lysine, 2-oxoglutarate 5-dioxygenase 1a)
- plod2 (procollagen-lysine, 2-oxoglutarate 5-dioxygenase 2)
- plod3 (procollagen-lysine, 2-oxoglutarate 5-dioxygenase 3)
